negative regulation of melanization defense response
Drosophila melanogaster, Gene Ontology annotations

Any process that reduces the rate or extent of the melanization defense response. This regulation is critical to limit melanization to the site of injury or infection.

Identifier: GO:0035009
Synonyms: down regulation of melanization defense response; down-regulation of melanization defense response; downregulation of melanization defense response; negative regulation of melanization defence response
Parent terms: is a negative regulation of metabolic process; is a regulation of melanization defense response; is a negative regulation of innate immune response
Regulates: negatively regulates melanization defense response
Child terms with annotated genes: negative regulation melanotic encapsulation of foreign target (3)
Aspect: biological process
Evidence codes: IMP mutant phenotype

Genes annotated directly (3):
- Spn27A (Serpin 27A): involved in, IMP PMID:12408809; IMP PMID:12456640
- Spn28Dc (Serpin 28Dc): involved in, IMP PMID:18801354
- Spn77Ba (Serpin 77Ba): involved in, IMP PMID:18854145

Further genes annotated to more specific terms (2):
Uba2 lwr
